Gene set: Wnt signaling pathway (GO:0016055)
Species: Danio rerio
Database: FishEnrichr library GO Biological Process 2018
Set type: genes annotated to a Gene Ontology biological process

Genes (51):
- ap2m1a (adaptor related protein complex 2 subunit mu 1a)
- ap2m1b (adaptor related protein complex 2 subunit mu 1b)
- apc (APC regulator of WNT signaling pathway)
- csnk1a1 (casein kinase 1, alpha 1)
- ctnnb2 (catenin, beta 2)
- dot1l (DOT1 like histone lysine methyltransferase)
- dvl2 (dishevelled segment polarity protein 2)
- dvl3
- egf (epidermal growth factor)
- foxh1 (forkhead box H1)
- frzb (frizzled related protein)
- fzd2 (frizzled class receptor 2)
- fzd3a (frizzled class receptor 3a)
- fzd3b (frizzled class receptor 3b)
- fzd4 (frizzled class receptor 4)
- fzd5 (frizzled class receptor 5)
- hdac1 (histone deacetylase 1)
- LOC101884738 (secreted frizzled-related protein 5)
- mertka (c-mer proto-oncogene tyrosine kinase a)
- metap2b (methionyl aminopeptidase 2b)
- net1 (neuroepithelial cell transforming 1)
- nkd2a (NKD inhibitor of WNT signaling pathway 2a)
- ptk7a (protein tyrosine kinase 7a)
- rock2a (rho-associated, coiled-coil containing protein kinase 2a)
- ryk (receptor like tyrosine kinase)
- sfrp1a (secreted frizzled-related protein 1a)
- sfrp1b (secreted frizzled-related protein 1b)
- sfrp2 (secreted frizzled-related protein 2)
- sfrp5 (secreted frizzled-related protein 5)
- smo (smoothened, frizzled class receptor)
- sp5l (Sp5 transcription factor-like)
- szl (sizzled)
- tcf7 (transcription factor 7)
- tcf7l1a (transcription factor 7 like 1a)
- tcf7l1b (transcription factor 7 like 1b)
- tcf7l2 (transcription factor 7 like 2)
- tob1a (transducer of ERBB2, 1a)
- wnt1 (wingless-type MMTV integration site family, member 1)
- wnt16 (wingless-type MMTV integration site family, member 16)
- wnt2 (wingless-type MMTV integration site family member 2)
- wnt2ba (wingless-type MMTV integration site family, member 2Ba)
- wnt2bb (wingless-type MMTV integration site family, member 2Bb)
- wnt3 (wingless-type MMTV integration site family, member 3)
- wnt3a (wingless-type MMTV integration site family, member 3A)
- wnt7aa (wingless-type MMTV integration site family, member 7Aa)
- wnt7ba (wingless-type MMTV integration site family, member 7Ba)
- wnt7bb (wingless-type MMTV integration site family, member 7Bb)
- wnt8a (wingless-type MMTV integration site family, member 8a)
- wnt8b (wingless-type MMTV integration site family, member 8b)
- wnt9a (wingless-type MMTV integration site family, member 9A)
- wnt9b (wingless-type MMTV integration site family, member 9B)
